hypertrichosis
Homo sapiens, GenCC gene-disease validity submissions

Identifier: MONDO:0019280

Genes (1):
- FGF5 (fibroblast growth factor 5): strong (autosomal recessive, PanelApp Australia) PMID:24989505
